Organism: Rattus norvegicus
Source: Gene Ontology annotations
Aspect: biological process
Evidence codes: IBA biological aspect of ancestor; IEA electronic annotation; ISO sequence orthology; ISS sequence or structural similarity

Genes annotated directly (2):
- Sars2: involved in, IEA
- Sars1: involved in, IEA; ISS; IBA; ISO

GO term: seryl-tRNA aminoacylation
The process of coupling serine to seryl-tRNA, catalyzed by seryl-tRNA synthetase. The seryl-tRNA synthetase is a class-II synthetase. The activated amino acid is transferred to the 3'-OH group of a serine-accetping tRNA.
Identifier: GO:0006434
Parent terms: is a tRNA aminoacylation for protein translation
Child terms with annotated genes: mitochondrial seryl-tRNA aminoacylation (1)
